Tetracaine
Homo sapiens, Enrichr library IDG Drug Targets 2022

Set type: protein targets of a drug or compound
Resource: https://drugcentral.org/

Genes (11):
SIGMAR1, SCN9A, HTR2C, MAOA, SCN1A, SCN5A, SCN3A, SCN2A, SCN8A, CNGA1, HTR2A
